protein localization to actin cytoskeleton
Mus musculus, Gene Ontology annotations

A process in which a protein is transported to, or maintained in, the location of an actin cytoskeleton.

Identifier: GO:1903119
Synonyms: protein localisation in actin cytoskeleton; protein localisation to actin cytoskeleton; protein localization in actin cytoskeleton
Parent terms: is a protein localization to cytoskeleton
Child terms with annotated genes: protein localization to microvillus (2)
Aspect: biological process
Evidence codes: IBA biological aspect of ancestor; IEA electronic annotation; ISO sequence orthology

Genes annotated directly (1):
- Ppp1r9b (protein phosphatase 1, regulatory subunit 9B): involved in, ISO; IEA

Genes annotated directly: involved in, IBA (4):
- Cttnbp2nl (CTTNBP2 N-terminal like)
- Filip1l (filamin A interacting protein 1-like)
- Luzp1 (leucine zipper protein 1)
- Filip1 (filamin A interacting protein 1)

Further genes annotated to more specific terms (2):
- Anks4b (ankyrin repeat and sterile alpha motif domain containing 4B)
- Ush1c (USH1 protein network component harmonin)
